# Zic1 (zinc finger protein of the cerebellum 1)

Organism: Mus musculus
Source: ChIP-Atlas target genes
Method: ChIP-seq peaks within 5 kb of the transcription start site, averaged over public experiments; at most 1,000 genes are listed

Genes ranked by mean peak score (1000):
Nt5c, Nlrc3, Tbc1d5, Rims3, Sbk1, Gnb5, Zfp964, Coa4, Enpp4, Sfi1, Eif4enif1, Parp6, Coro2a, Pabpc1, Atrn, Tfeb, Pdxdc1, Mpv17l, Terf2, Ppp2ca, Mterf1a, Znrf1, Mphosph8, Mterf1b, Hcfc2,
Tmem42, Tmem91, B9d2, Prelid3a, Smc6, Pdcd2, Gen1, Fbf1, Tcstv3, AI413582, Marchf7, Erc1, Map1lc3b, Ncdn, AU040320, Cd300ld3, Rpl29, Snx17, Eif2b4, Pierce2, Ccpg1, Aktip, Tmem161a, Pdp1, Usp32,
H3f3a, Cbll1, Eif4e, Abca8b, Exoc6b, Alg10, Ddx20, Cox5a, Cdkl2, Dynll2, Tmtc4, Fbxo30, D5Ertd579e, Zfp433, Gm32687, Tulp4, Ube2v2, Zranb2, App, Mllt10, Sppl2c, Alg14, Cd47, Gclm, Tmem170b,
Cops3, Specc1l, Slc37a3, Rab19, Prmt9, Ywhae, Mettl14, Asap2, Glcci1, Vdac3, Pcif1, Ccdc9, Atad2b, Zfat, Slc26a8, Mapk14, Tle4, Kcnh1, Nphp3, Ppp1ccb, Ppp1cc, Skic8, Ptdss1, Mterf3, Wdr59,
Atxn3, Ptpra, Tmem106b, Clcn4, Faim, Exd2, Coq2, Marchf8, Dusp26, Sfxn2, Arl3, Nrep, Fitm2, Picalm, Poc1b, Galnt4, Prrc2b, Pms1, Ormdl1, Krtap11-1, Rtcb, Kcnk9, Per3, Cdc16, Secisbp2l,
Rab4a, Gid4, Tsga10, Susd2, Dtwd2, Rheb, Schip1, Slc66a2, Hsdl1, Dnaaf1, Ehmt2, Psme3, Phf20, Mios, Smyd2, Aff4, H3f3b, Cdr2l, Sh3glb1, Mpc1, Znfx1, Aqp6, Ado, Nadk2, Atp11a,
Slc35e2, Tbl1xr1, Scaf11, Zbtb12, Gatad2a, N4bp1, Kif5c, Saa3, Bptf, Atp2b3, Ccdc124, Urgcp, Crcp, Asl, Egr4, Spart, Atg4c, Exoc6, Letm1, Fam241b, Snap91, Lrrc8b, Ptp4a2, Lyst, Sri,
Prkar1a, Tmem131l, Man2a2, Tmem63b, Mrpl14, B4galnt4, Mtmr14, Gdap1l1, Zfp788, Neil1, Bcl10, Pacsin2, Asxl1, Tff3, Arfgef1, Wipi2, Chrac1, 2300009A05Rik, Mtf1, Naa16, Arl2, Lrrc58, Med12l, Mbnl1, Arfgef3,
Axin1, Upp2, Acvr1, Nkiras2, Dnajc7, Arhgap44, Nbea, Mapk4, Ube2v1, Enah, Rybp, Brd4, Vezt, Fgd6, Cct2, Epm2a, Bloc1s5, Chd1, Ddx50, Zzz3, Timm44, Cfap126, Trim65, Pfkfb2, Kpna1,
Rtn1, Mturn, Ccdc30, Bltp3a, Taf10, Magi3, Phc2, Jade1, Gabrb3, Gopc, Ddx59, Lsm2, Reep2, Zfand6, Zfp62, Dnajc10, Nup210, Fut8, Sav1, Unc13a, Jak3, Jak2, Aldh5a1, Lrrc8d, Zfp740,
Csad, Pus3, Ddx25, Ninj1, Kansl1l, Eif4g2, Mon1b, Marcks, Gabpb1, Tdp2, Lzts2, Acot13, Ggnbp2, Sdhaf1, Trabd, Kcna2, Cul5, Yod1, Rpl35a, Iqcg, Garre1, Chid1, Rela, Ctsl, Nemp1,
Ptdss2, Usp13, Rnpc3, Ryr2, Setd1a, Tmem129, Tacc3, Mapre3, Krtap16-1, Sec22c, Plxna1, Zfp868, Srsf6, Brd10, Zfp341, Nsmf, Ephb1, Slc4a2, Cdk5, Spcs1, Glt8d1, Etv6, Vps51, Catsperh, Mpc2,
Dnmt3a, Dcaf6, Lrp6, Cdc7, Fchsd2, Gpatch8, Cpt1a, Mbd1, R3hdm2, Gmeb2, Caprin1, Ppil1, BC004004, Spaca6, Ssbp2, Slc22a23, Cand1, Marchf2, Gls, Stard6, Klf9, 4930503L19Rik, Rab30, Ift22, Casp8ap2,
Kbtbd2, Gas2, Fancf, Epha4, Actr10, Golga5, Wdr53, Fbxo45, Kcnk10, Hivep3, Fyn, Mettl9, Alg6, Prkab2, Cds1, Lrrn1, Flywch1, Cep63, Anapc13, Lonrf2, Smad4, Umad1, Rpa3, Tnk2, Pde7a,
Zfp24, Zhx1, Rpp14, Htd2, Slc35g3, Polr2a, Tpm1, Nubp1, Tut7, Vps18, Mtarc1, Ptpdc1, Nup85, Snn, Klf7, Vma12, Poldip2, Meaf6, Bcl7b, Ralyl, Nfatc3, Txnrd2, Comt, Peds1, Hip1,
Trim26, Strap, Letmd1, Herpud2, Dusp6, Akt2, Hps3, Mettl26, Tigd5, Eef1d, Wtap, Togaram1, Klhl28, Cdk13, Mllt1, 2510009E07Rik, Lurap1, Rab33b, Pnkd, Atp11b, Uros, Bccip, Gm27021, Emc8, Cox4i1,
Wiz, Klf6, Dele1, Prnp, Prn, Gpd1, Zdhhc6, Vti1a, Prmt7, Rmi1, Hnrnpk, Ppp2r3a, Notch2, Usp10, Tsc1, Ccser1, Mob1b, Pex7, Thap1, Ppp2r5b, Pdzd8, Pxk, Tprn, Mfap3l, Wdr20,
Shoc2, Bbip1, Bphl, Apbb2, Gprin3, Plcb4, Fig4, Ak9, Socs5, Timcc, Xpot, Npcd, Cbx6, Camkk1, Sap30, Mrpl33, Kif17, Exoc7, Arih2, Tmem62, Mapkapk2, Smad7, Ypel1, Hlcs, 2310061I04Rik,
Brwd1, Smc3, Max, Tmem117, Zdhhc25, Pdrg1, Wdr41, Setx, Rnf216, Lhfp, Frrs1l, Usp36, Amer3, Rnf8, Fam20b, Trim2, Paip1, Tpk1, Synrg, Dgkd, Sptb, Dph6, Pik3r3, Hjurp, A730008H23Rik,
Tdrd3, Exosc6, Rap2a, Txndc12, Btf3l4, Pdha1, Oga, Rap1a, Unk, Zfp511, Tubgcp2, Fam227b, Dtwd1, Grm4, Sft2d3, Nit2, Wrap53, Trp53, Edf1, Ctbp1, Zkscan1, Dhrs7b, Kmt5b, Fkbp14, Abl2,
Ints9, Hmbox1, Xpo4, Nr2c2, Zfp119a, Zkscan5, Zkscan14, Tubgcp6, Saxo5, Pex11g, Lnpep, Hnrnpa2b1, Gatb, Cbx3, Tbk1, Cdkn2aip, Rmi2, Hyi, Cutc, Cox15, Tmem64, Adgrl1, Sugt1, Pcsk2, Htra2,
Dqx1, Ttc14, Tmed7, Proser1, Nhlrc3, Eif1a, Rpl17, BC031181, Rcc2, Clnk, H2az2, Zfp143, Zfp628, Donson, Slc12a2, Fam162a, Mix23, Skil, Itpk1, Hsp90ab1, Cipc, Zfp598, Kif1a, Acbd5, Btbd3,
Ppm1l, Zfp605, Nfkb1, Gtpbp6, Ccdc66, Dnaaf9, Mtfp1, Hey1, Cdc42bpg, Vcp, Itm2b, Adam22, Kcnc1, Zfp839, Mafg, Lpgat1, E2f7, Top6bl, Hdac1, Prkci, Heatr5a, Eif4e3, Phyhipl, Atg5, Cep70,
Cox8b, Pds5b, Mob4, Srrm3, Rsph3a, Rmdn1, Cpne3, Kctd9, Cdca2, Ankhd1, Tef, Cdh7, Ctcf, Grb2, Galk1, Ralb, Rmnd5a, H2bc6, H1f4, Klf11, Baz1b, Angel2, Setdb2, Gm45935, Cab39l,
Rrp1, Pnrc1, Thap4, Snx15, Fahd2a, Atg4b, Slc26a2, Zfp959, Sec62, Chd7, Snapc2, Ssbp3, Prkaa1, Cltc, Zdhhc2, Nadk, Cldn34d, Tada1, Pcyt2, Pcbp2, Npb, Pcyox1l, Mbd3, Lifr, Rasa2,
Ghitm, Dvl1, Prpf3, Inafm2, Leprotl1, Zfp119b, Ccdc134, Asnsd1, Asdurf, Pard6g, Mrps15, Kmt5a, Cox18, Ppat, Paics, Lipc, Zfp809, Brd7, Ssr1, Myrip, Rmnd1, Dcph1, Prdm4, Eeig1, Mob2,
Fancc, Cmas, Lsg1, Vezf1, Psap, Elf2, Gsk3b, Tmem17, Fbxo4, Trmt9b, Nup153, Fhip2b, Gnaq, Pdik1l, Ccdc126, Casc3, Gtf3c4, Ddx31, Megf8, Sik3, Pafah1b2, Psmg1, Tarbp1, Myo6, Parp10,
Grina, Sp1, Foxp1, Mpdz, Dag1, Ark2c, Plag1, Unc5b, Mttp, Utp15, Ankra2, Kansl2, Dync2i1, Clip3, Numa1, Xrcc4, Tmem167, Nrbf2, Klhdc8b, Ccdc71, Wsb1, Lemd2, Med26, Pum1, Dusp10,
1700056E22Rik, Dock3, Dcaf11, Trafd1, Cnot2, B3galt1, Pacs2, Bdh1, Ppp1r13b, Pias3, Rnf7, Cnbp, Camta2, Nsrp1, Spcs3, Pde3b, Pard6b, Trim39, Rell1, Pbld2, Hnrnph3, Pkn2, Cabp2, Ntn4, Shf,
Pde4dip, B230219D22Rik, Tgfbr3l, Rock2, Pou2f1, Gdpgp1, Cib1, Syn2, Nudt3, Il16, C1galt1c1, Sec22b, Cfap97, Ndc1, Hes6, Tdrd9, Hmgxb4, Rbfox2, Dock7, Patj, Hcn1, Atp1b2, Agpat5, Ino80, Pm20d2,
Prkacb, Ttc13, Fcho2, Arv1, Mcm9, Gapvd1, Wdfy3, Snapin, Mark2, Ptchd4, Cep85, Mapk6, Ccdc171, Vrk1, Csk, Mthfd2l, Pfn2, Morf4l2, Rcbtb2, Trmt2a, Ranbp1, Dguok, Rnf32, Ilkap, Katnal1,
Atg4d, Spice1, Rbm12b2, Mgat1, Pdp2, Kmt2a, Astn2, Ptpn11, Rpl10a, Cacng7, Ahdc1, Pycr2, Scamp4, Adat3, Gm45927, Clk2, D3Ertd751e, Gpbp1, Dph5, Vpreb1a, Top3b, Septin5, Rnf149, Adra2c, Ccdc150,
Trappc1, Kcnab3, Cntrob, Caln1, Mef2d, Ank1, Aldh4a1, Lcor, Ypel5, Nr1d2, Atp5mj, Cdh24, Cct8, Asb13, Reps1, Rmp64, Eid2, Fbxo10, Denr, Zfyve9, Svil, Iws1, Tmx3, Tbc1d2, Vapa,
Rbm45, Uba52, Stau1, Rex1bd, Bcl2l1, Pygo2, Mrps35, Cers5, Tmem144, H6pd, Ago3, Tmem265, Slc25a22, Rfx2, Wwp1, Znhit2, Mrpl49, Fau, Sun1, Map2k5, Rad21, Akap10, Yy1, Prdm10, Mapre2,
Ggps1, Arid4b, Kmt2c, D030056L22Rik, Ciao2b, Llgl1, Wrn, Purg, Krit1, Ankib1, Tgfbrap1, AI597479, Tmem223, Tmem179b, Mycbp2, Fam171a1, Rsad1, Polk, Cert1, Ttc3, Pigp, Atp2b1, Pkm, Slc25a36, Gipc1,
Ube2d1, Slc25a28, Rnf103, Ptpn2, Dym, Ubtd1, Mms19, Rpp38, Banp, Acbd7, Pusl1, Acap3, Prpf19, Myt1, Rab2a, Mib1, Raph1, Tmem231, Def8, Nelfa, Dok7, Gne, Eif1b, Mon2, Strip1,
Rab11fip3, Zbtb35, Xpo6, Chd5, Cetn3, Slc61a1, Rsbn1, Ate1, Actn1, Srsf2, Mfsd11, Fbxo9, Cilk1, Clasp2, H3c13, H2bc18, Fam43a, Npepps, Eif4h, Got2, Epb41l4b, Pcmt1, Lats1, Gramd4, Ak4,
Stard3nl, Peli1, Adnp, Add1, Srm, Hcn3, Fam171b, Rag1, Pigk, Fkbpl, Atf6b, Ralgds, Mkrn2, Pgap6, Atp6v0c, Amdhd2, Lekr1, Nrf1, Ulk2, Nedd8, Gmpr2, Men1, Grid2, Ap3s2, Rnf170,
Hook3, Otud7a, Syncrip, Zfpl1, Cdca5, Vegfb, Dnajc4, Yars1, S100pbp, Pim3, Zfp358, Gfpt1, Slc30a9, Pgls, E130308A19Rik, Eea1, Tbkbp1, Garnl3, Idnk, Tbata, Slc5a6, Pdia3, Catsper2, Atraid, Gna13,
Actr3, Sppl2b, Hmbs, Fam107b, Habp4, Cul2, Cnot8, Faxdc2, Mb21d2, Dlat, Clip1, Pole3, Cux2, Alad, 4933430I17Rik, Gpam, Cenpm, Ube3c, Ormdl3, Fam193a, Tbc1d9, Appl2, Klhl7, R3hcc1l, Gatad1
